PMC3916389-ppat.1003904.s008.xlsx-HSF1-regulated genes-HSF1-Regulated Genes HSF1
Homo sapiens, Enrichr library Rummagene transcription factors

Study: PMC3916389
Set type: gene sets mined from supplementary tables of open-access papers
Resource: https://rummagene.com/

Genes (62):
- ABHD3 (abhydrolase domain containing 3, phospholipase)
- ABTB2 (ankyrin repeat and BTB domain containing 2)
- AHSA1 (activator of HSP90 ATPase activity 1)
- ALOXE3 (arachidonate epidermal lipoxygenase 3)
- BAG3 (BAG cochaperone 3)
- BCL10 (BCL10 immune signaling adaptor)
- CACYBP (calcyclin binding protein)
- CAP2 (cyclase associated actin cytoskeleton regulatory protein 2)
- CHORDC1 (cysteine and histidine rich domain containing 1)
- CLU (clusterin)
- COL2A1 (collagen type II alpha 1 chain)
- CRYAB (crystallin alpha B)
- CSRP2 (cysteine and glycine rich protein 2)
- DCLRE1B (DNA cross-link repair 1B)
- DLC1 (DLC1 Rho GTPase activating protein)
- DNAJA1 (DnaJ heat shock protein family (Hsp40) member A1)
- DNAJB1 (DnaJ heat shock protein family (Hsp40) member B1)
- DNAJB2 (DnaJ heat shock protein family (Hsp40) member B2)
- DNAJB6 (DnaJ heat shock protein family (Hsp40) member B6)
- DUSP1 (dual specificity phosphatase 1)
- FBXL14 (F-box and leucine rich repeat protein 14)
- FKBP4 (FKBP prolyl isomerase 4)
- GPN1 (GPN-loop GTPase 1)
- HIBCH (3-hydroxyisobutyryl-CoA hydrolase)
- HSP90AA1 (heat shock protein 90 alpha family class A member 1)
- HSP90AA4P (heat shock protein 90 alpha family class A member 4, pseudogene)
- HSP90AB1 (heat shock protein 90 alpha family class B member 1)
- HSP90AB3P (heat shock protein 90 alpha family class B member 3, pseudogene)
- HSPA1A (heat shock protein family A (Hsp70) member 1A)
- HSPA1B (heat shock protein family A (Hsp70) member 1B)
- HSPA1L (heat shock protein family A (Hsp70) member 1 like)
- HSPA4 (heat shock protein family A (Hsp70) member 4)
- HSPA4L (heat shock protein family A (Hsp70) member 4 like)
- HSPA8 (heat shock protein family A (Hsp70) member 8)
- HSPB1 (heat shock protein family B (small) member 1)
- HSPE1 (heat shock protein family E (Hsp10) member 1)
- HSPH1 (heat shock protein family H (Hsp110) member 1)
- ID1 (inhibitor of DNA binding 1)
- IER5 (immediate early response 5)
- IL6R (interleukin 6 receptor)
- JMJD6 (jumonji domain containing 6, arginine demethylase and lysine hydroxylase)
- KLHL25 (kelch like family member 25)
- MATCAP2 (microtubule associated tyrosine carboxypeptidase 2)
- MITF (melanocyte inducing transcription factor)
- MRPL18 (mitochondrial ribosomal protein L18)
- NRG1 (neuregulin 1)
- NUDC (nuclear distribution C, dynein complex regulator)
- NUDT9 (nudix hydrolase 9)
- PDZD2 (PDZ domain containing 2)
- PLOD2 (procollagen-lysine,2-oxoglutarate 5-dioxygenase 2)
- SERPINH1 (serpin family H member 1)
- SLC8B1 (solute carrier family 8 member B1)
- SNAP23 (synaptosome associated protein 23)
- STIP1 (stress induced phosphoprotein 1)
- TCP1 (t-complex 1)
- TENT5A (terminal nucleotidyltransferase 5A)
- THBS1 (thrombospondin 1)
- TRIM16 (tripartite motif containing 16)
- TRIM16L (tripartite motif containing 16 like (pseudogene))
- TSPYL2 (TSPY like 2)
- USPL1 (ubiquitin specific peptidase like 1)
- ZC3HAV1 (zinc finger CCCH-type containing, antiviral 1)
